GO term: positive regulation of protein oligomerization
Species: Saccharomyces cerevisiae S288C
Database: Gene Ontology annotations
Description: Any process that activates or increases the frequency, rate or extent of protein oligomerization.
Identifier: GO:0032461
Synonyms: up regulation of protein oligomerization; up-regulation of protein oligomerization; upregulation of protein oligomerization
Parent terms: is a positive regulation of protein-containing complex assembly; is a regulation of protein oligomerization
Regulates: positively regulates protein complex oligomerization
Aspect: biological process
Evidence codes: IDA direct assay; IMP mutant phenotype

Genes annotated directly (2):
- THO1 (Tho1p): involved in, IDA PMID:41543169
- MIC27 (Mic27p): acts upstream of or within, IMP PMID:29733859
